# inositol phosphate metabolic process

Organism: Schizosaccharomyces pombe
Source: Gene Ontology annotations
Aspect: biological process
Evidence codes: IMP mutant phenotype; ISS sequence or structural similarity

The chemical reactions and pathways involving inositol phosphate, 1,2,3,4,5,6-cyclohexanehexol, with one or more phosphate groups attached.

Genes annotated directly (2):
- asp1 (inositol hexakisphosphate kinase/inositol pyrophosphate synthase): involved in, IMP PMID:25254656
- SPOM_SPBC21H7.03C (multiple inositol polyphosphate phosphatase): involved in, ISS

Further genes annotated to more specific terms (6):
- siw14 (inositol pyrophosphatase Siw14)
- ipk1 (inositol 1,3,4,5,6-pentakisphosphate (IP5) kinase)
- aps1 (diadenosine 5',5'''-p1,p6-hexaphosphate hydrolase Aps1)
- plc1 (phosphoinositide phospholipase C Plc1)
- arg82 (inositol polyphosphate kinase)
- kcs1 (inositol polyphosphate kinase)

Identifier: GO:0043647
Synonyms: inositol phosphate metabolism
Parent terms: is a organophosphate metabolic process; is a polyol metabolic process
Child terms with annotated genes: inositol phosphate biosynthetic process (5); diphosphoinositol polyphosphate metabolic process (2); inositol phosphate catabolic process (2)
